Structure: H cell
Species: Caenorhabditis elegans
Database: Alliance of Genome Resources curated wild-type expression
Description: Head lateral ectoblast which gives rise to hypodermal cells in the head.
Identifier: WBbt:0008596
Parent terms: is a blast cell
Child terms with annotated genes: H2R (12); H2L (12); H1R (12); H1L (12)

Genes expressed here (1):
- unc-23 (BAG domain-containing protein): (adult Ce, in situ reporter) PMID:26435886

Further genes annotated to more specific terms (13):
rnt-1 peb-1 egl-18 ceh-13 unc-130 ceh-16 lin-14 nhr-168 cdh-3 lin-22 cye-1 hbl-1 lon-3
